Organism: Homo sapiens
Source: ChEA3 tissue library, upper GI
Content: genes co-expressed with the factor in samples of this tissue

Co-expressed genes (300):
RP11-23A22.1, MRM3P1, BNIP3P23, CYP3A52P, AC010655.1, SMUG1P1, RP11-325O24.2, OR7L1P, RP11-983G14.5, MTND6P8, OR2J4P, RP11-432M24.4, OR5H3P, OR1M1, CTD-2210A23.1, CTD-2206N4.5, AC068287.1, GS1-590J6.2, KB-288A10.19, OR7E87P, OR52E6, OR9G3P, RPS26P5, OR52M2P, KRTAP9-4,
CTD-2060F24.1, RPF2P2, PDLIM1P3, KRTAP10-9, WBP1LP8, RP11-733D4.2, RP11-593F5.1, OR5M6P, CABP2, TARS2P1, OR7E90P, RP11-797H7.6, IQCF2, MTND1P7, BIRC8, MARK2P14, RP11-15D14.2, RP1-140K8.3, OR5G4P, RP11-361M10.4, AC079150.2, RP11-752P2.1, TRAV20, CYCSP28, AC138623.1,
RP5-998N21.3, RP11-505P4.5, RP11-344N17.13, RP5-964H19.4, RP11-19J5.1, RP11-44N12.4, POTEB2, MORF4L1P7, AC092170.1, TOMM22P6, OR10B1P, ZNF971P, RP11-324E6.4, FAM166AP4, RP11-551G24.3, RP11-336A10.7, OR8J2, AC009963.4, RP11-598D12.1, AC079776.6, OR1D4, RP4-592A1.4, AC013403.13, RP11-111G20.3, CTD-2538G9.3,
RP11-340I6.11, KB-1410C5.4, DUX4L12, NAMPTP2, AC008746.9, IPPKP1, RP11-275O4.4, JCHAINP1, CT45A9, RP11-335E8.1, CTC-459F4.7, RP6-186E3.1, FCF1P9, SLC25A51P2, RP11-216N14.10, RP11-325O24.1, FABP5P13, AC079907.1, RP3-461F17.2, RP11-433B3.1, RBPJP7, TRAV1-1, TRIM43CP, UBE2Q2P9, RP5-884C9.3,
DDX11L8, OR5H7P, LPCAT2BP, RP11-813P10.2, ELOCP30, HMGN1P13, RP11-492O8.1, KRT128P, RP11-760D2.9, CTC-550B14.10, IGHVII-40-1, OR8I4P, WBP1LP6, OR2T3, IPMKP1, RP5-1052M9.1, AGGF1P7, RP11-690D19.4, AC073135.3, DBIP1, RP1-232L24.1, CTC-360J11.7, AF254982.2, CTSLP4, RP11-536P16.8,
CTD-2336O2.2, RP11-15E1.4, UQCRHP3, CALCP, DUX4L21, RP11-76H14.5, OR52E8, POM121L3P, RP11-554D14.1, RP11-1081L13.3, HMGN1P11, RAC1P8, YPEL5P1, DBIP2, MTCO3P10, RP11-728L1.1, OR7E145P, BUD31P1, CT47B1, GIMD1, OR52K2, AL121578.5, RP11-478H16.1, OR10K2, FAM8A2P,
MGAT2P2, RP11-561N12.8, Z84721.4, CST13P, CTB-167G5.3, OR10R2, FTH1P27, OR9S24P, RP11-552J9.12, RP11-535N6.2, GS1-345D13.1, RP11-1109M24.15, DUX4L16, RP11-804M7.2, CXorf66, RPS24P14, TLR12P, OR4F7P, TRAJ47, RP11-10F11.2, RPL9P33, CRYGB, KRT28, DUX4L33, RPSAP68,
AL590763.5, RP11-428F18.2, RP5-1077B9.5, VN1R70P, FTHL18P, HMGN2P22, MTND5P6, RARRES2P5, RP4-800O15.3, AC007326.12, AC005077.5, IGBP1P5, SERPINA2, CTBP2P3, KIR3DL3, MTND1P28, CTD-2526A2.5, KRTAP4-2, RP4-666O22.3, OR11H5P, NF1P2, MED15P6, RP11-77P16.3, RPL7L1P5, REXO1L8P,
OR4X2, BOLA3P2, RP11-115A15.4, RP11-15J23.1, RP11-95P2.4, OR2T34, RP11-421N10.1, CTD-2616J11.15, RP11-368P15.1, AC096553.5, HMGB1P15, CTB-14A14.2, VHLL, CSN1S1, AC023347.2, KRTAP4-5, RP11-368M16.10, ZNF847P, RP11-395E19.4, RP5-1193P9.4, SDR42E1P5, OR1F12P, RP11-382N13.4, RP11-348M3.6, CRIP1P2,
UBL5P3, MTND1P34, PCBP2P3, AC079112.1, PPP4R3C, RP11-486M3.2, AC114755.5, MTCO1P23, CTD-2287O16.3, IGLV3-2, PEX12P1, AC004899.3, KRTAP4-12, TRAV23DV6, RP11-536C10.21, RP11-316E14.2, OR13C9, AC087651.2, TRBV7-7, ELOCP18, TMEM14DP, FAM231A, DNAAF11P1, RP11-355I22.8, CDCA4P3,
CTD-2007F2.1, AC138472.4, NEUROG2, LLPHP1, RP11-536P16.4, RP11-76N22.1, SFTPA3P, RP11-471N19.1, KIF2B, PGBD4P2, RP4-808O4.2, GPR152, PPP1R10P1, RP11-1E11.1, DEFA8P, RP11-344N17.9, CTAG1A, MTND4LP26, MTND3P13, AC024082.3, OR4F6, OR52M1, PRAMEF6, HSFY1P1, BCRP4,
AC007559.1, RPL12P50, HSPE1P23, NTF6B, AK3P2, POTED, AC012497.2, OR6B3, RP11-119F7.6, AC005758.1, AC012493.1, BTF3P15, TRIM60P15, RP6-43L17.1, RP11-263C16.2, ZNF877P, HIGD1AP13, DEFB108A, RP11-321E2.12, CH17-118O6.4, OR5H6, SCGB1D4, AC004941.5, RP1-154J13.3, RP11-652G5.1

Transcription factor: GSX1 (GS homeobox 1)
